Transcription factor: HSF2 (heat shock transcription factor 2)
Species: Homo sapiens
Database: ChEA3 tissue library, prostate
Content: genes co-expressed with the factor in samples of this tissue

Co-expressed genes (300):
CCDC126, ZBED8L, ZUP1, BTF3, RTN4IP1, HDAC2, C5orf15, TRMT10C, RP11-111K18.1, ZBED8, CAAP1, CNOT8, CDC23, HNRNPK, ZMAT2, PSMB1, CCT2, XPO7, CCT6A, MTFR1, DCK, PCMT1, KATNA1, XRCC6, GHITM,
ISOC1, HPF1, PEX3, SLBP, MRPL15, TRUB1, VDAC3, CENPQ, ZBTB6, GRSF1, COPS4, PSMC2, PPP2CA, RARS1, HARS2, VBP1, CACYBP, PPP6C, TCP1, DCPH1, CCT8, GFM2, PSMD10, SNRPC, STRAP,
ENOPH1, PPIA, PRELID3B, LSM5, UBE2V2, DLD, FIGNL1, BBS7, COPS3, CUL1, ACTL6A, ORC5, FAM220A, YAE1, IMMT, CNOT7, ZNF138, PMPCB, CBX3, ATP6V1B2, ASF1A, GOLGA7, COXFA4, MRPL18, FBXO45,
RPS12, FKBPL, COQ3, UBE2D2, XTBD1, PSMA4, SLF1, TBCA, TPI1P2, THAP10, YEATS4, SDHAF3, AC004967.7, COPG2, TAF9, RPA1, NPM1, SMIM19, YWHAE, TSN, MBLAC2, VDAC1, PDCD2, ZKSCAN4, RPS14,
KARS1, MRPL1, TMX2, GGCT, ARMC1, POLR3F, DHX9, TIGD2, C4orf46, MAD2L1BP, EID2, TRMT10A, ABHD10, TRIM23, NOL11, THAP1, BUD31, RINT1, DCUN1D5, FAM114A2, FAF2, RIOK2, H2AZ1, MRFAP1, C9orf40,
ZFP1, GTF2E2, POT1, CHCHD2, TRMT1L, FIG4, POLR2B, PRPS1, ABITRAM, CCT3, MLF1, SET, JPT1, ASNSD1, EPRS1, MTPN, EIF4H, MRPL44, PRPSAP2, PHTF2, MORF4L2, TOMM6, SMIM13, PAIP1, CPSF3,
C1QBP, FH, UQCRC2, EIF4A1, RMI1, SF3B6, ZBTB9, POLE3, RAD17, HNRNPF, ATPSCKMT, MRPL32, SMIM30, PRDX3, MRPL16, MRPS35, GPAM, PSMA1, PLRG1, BNIP1, NIPSNAP2, ATP5F1C, PPAT, MTRES1, PINX1,
UTP18, RPL26L1, SAMTOR, YWHAG, UBA3, CAPRIN1, TNPO3, COQ2, RANBP6, ATP5F1B, PTGES3, TTC1, ZNF92, EIF2AK1, SEPHS1, SRP9, SH2B2, RPL6, RAD23B, ZNF815P, VAMP7, AIFM1, DCTN6, CISD2, PARL,
PPIL1, MALSU1, TSFM, R3HCC1, AIMP2, TAF11, GLE1, SMN2, FKBP3, HADH, JADE3, GDI2, MDH1, DDX1, POC5, THOC7, MDH2, HTATSF1, MTFR2, LTV1, GPN3, UBLCP1, ANAPC13, PET117, PEX19,
CHMP7, OSBPL11, MAGEF1, SSB, XRCC5, MRPS9, SLC25A14, CCZ1, MRPL45, NARS1, OXSM, KIAA1586, C1DP1, ZNF287, CCT5, OXCT1, MIS12, POLR1E, GTF3C6, EID1, TIMMDC1, NDUFAB1, ATIC, GID8, RP11-564D11.3,
ZBTB33, FBXO28, RHOT1, SUMO2, NDUFS2, TIGD3, NUP54, NCBP2, E2F3, MMUT, AGPAT5, ARHGAP19, TAF5, HAX1, ZNF232, POGLUT2, ISCA1, TWF1, TMEM106C, UBTD2, TARS1, NHP2, KDM1B, HSPD1, RPAP3,
NT5C3B, KLHDC3, MIER3, ARL3, GSS, NUS1, SNX2, CENPU, C9orf43, HSDL1, PCYOX1L, ARL6IP1, DHX40, XRCC4, BBS10, PMS2P1, RUVBL1, NT5C3A, GNPDA2, SCML2, DLAT, MTCH2, DCLRE1A, ILF2, TRIAP1
